# regulation of endocannabinoid signaling pathway

Organism: Gallus gallus
Source: Gene Ontology annotations
Aspect: biological process
Evidence codes: IEA electronic annotation

Any process that modulates the frequency, rate or extent of endocannabinoid signaling pathway.

Genes annotated directly (1):
- MGLL (monoglyceride lipase): involved in, IEA

Identifier: GO:2000124
Synonyms: regulation of endocannabinoid signalling pathway
Parent terms: is a regulation of G protein-coupled receptor signaling pathway
Regulates: regulates endocannabinoid signaling pathway
